ZNF624 (zinc finger protein 624)
Homo sapiens, ChEA3 tissue library, circulatory

Content: genes co-expressed with the factor in samples of this tissue

Co-expressed genes (300):
ZNF766, RAB2B, BROX, SPICE1, AC136289.1, ZNF836, TTC33, GPATCH2, ZNF649, MTPAP, GRM6, ZNF595, AL354828.1, NEK5, AC012454.4, METTL14, APOBEC3A, FAM161A, ZNF669, FDXACB1, SPATA4, TMEM209, FAM153CP, DUSP19, RSRC1,
C17orf75, ZNG1E, KLHL28, PDE6B, RP11-77H9.1, NUDT6, AC005176.2, ZNF563, DNASE1L3, SPATA31C1, CDKAL1, SLC18B1, CDH17, CTD-2192J16.17, MEIOC, SLC36A2, ZNF286B, RP11-179A10.2, ATP1A4, RP11-570L14.1, SLC19A4P, CFAP107, AP1AR, DZANK1, PACRGL,
MOGAT3, DCUN1D1, ZNF813, SDCCAG8, C9orf78, CAPN12, RNF222, FAM204A, NR1I3, TRAPPC2, PRELID2, ETFBKMT, CTC-359D24.3, YIPF6, ZNF835, UTP15, RP11-680E19.1, KLK11, ELAC1, CYP20A1, GCNT3, RO60, DENND10, TPTE2P2, MTND1P10,
ZNF385C, TLR10, C9orf85, RNF2, TMBIM4, CCDC158, MTM1, RP11-24B13.2, EIF4E, HSD17B13, MYL10, DDX25, ZNF396, ZFP37, ING3, PRLHR, LINS1, AC005154.7, MED6, ACVR2B, MIOS, EIF3EP2, ZNF280C, TSLIG2, TMPPE,
SRARP, CTC-543D15.1, C2orf68, CARNMT1, RBBP5, RHBG, STPG1, RAP2B, CYP3A43, TDRD12, CDH7, ACSL6, GSDMA, ZKSCAN3, NKAPD1, GPALPP1, ZNF557, ZNF570, STRN3, SUDS3, ZYG11A, ZNF268, CNDP1, B3GAT2, POU2F3,
NMUR1, SLX4IP, RPS6KA6, ANKRD45, LRRC19, CMTR2, ODAPH, ZNF28, XPNPEP3, NLRP12, ZSCAN12, FUT9, CMB9-22P13.1, RP1-34L19.1, TMEM105, ZNF490, RBM22P2, BCL2L14, VDAC1P8, C1orf174, LILRA2, HSPB9, TMEM68, C10orf67, MYO15A,
SYT14, PEAK3, RFTN2, ZNF121, NUGGC, CCR4, NUDT19, TMEM191C, RP11-209M4.1, SLC5A5, FABP2, RAB33B, ZNF430, BSND, NT5DC3, ARHGAP42P4, ADGRD2, SLITRK5, COIL, IGHVII-20-3, ZNF230, NR6A1, CTD-2521M24.4, MED12L, RP5-994D16.11,
CIBAR1P2, NCMAP, SETD4, PGBD5, RPSAP36, RP11-358L22.2, CA6, RP11-617J18.1, MACC1, FAM161B, RASSF6, IAPP, TMTC3, MIXL1, ZNF468, ZNF285, FAM186A, U2AF1L4, SLC26A8, BCL11A, FAM76A, BCL2L15, PLD5, LIN54, PEX11A,
HSD17B11, RP11-333E13.4, WIPF3, ZNF333, KCNJ3, IZUMO1, HSH2D, CEP57L1, NEUROD1, TMEM64, CACNA1A, CNR2, TMEM169, MLLT3, GPR35, KCNJ14, ZNF713, MTND2P12, RPL23AP87, KCNT1, RP11-382D8.5, TMEM170A, GSTT4, SUMO4, DNAJA2,
CADM1, PAQR8, RP11-643G16.4, CA14, TPTE2P6, UBE2D4, HMGN1P14, PTAFR, MTHFD2L, SDE2, ZNF234, SHISA2, LRTOMT, ACOT13, RP11-15G8.1, ZNF284, GEMIN6, RP11-722G7.1, CCDC170, RP11-266I3.1, PLA2G4D, GPM6A, CHGB, INAVA, EML6,
POGLUT1, CCDC126, NPAS3, ARL14EP, GBP6, SCIN, TFAP4, ZNF101, RAD52, PTMAP5, DDX52, AC000367.1, CEP76, IL12B, LIN52, ZNF578, RAD51C, NOS2P3, SMU1, DNAAF1, UBE2L5, PRRG3, B3GNT7, SLC7A9, GPR37L1,
ZNF738, GDAP2, RP11-586D19.1, ANKS1B, VWA5B1, ZNF652, ZNF280B, KLRK1, RP11-503N18.5, KLHL35, MOBP, FSAF1, RPL7P32, HERPUD2, HDIP1, AICDA, CEPT1, SMIM31, ELAVL3, NUBPL, EMC3-AS1, TCTN2, UBE2Q2P1, FBXW7, DLX6
